Phenotype GeneRIF
Organism: Danio rerio
Source: FishEnrichr
Each entry lists genes linked to the term through PubMed papers that mention both.

mitotic spindle organization: stil, efnb2a, tp53, pard3ab, sass6, aurka, cfap53, epha4a
molecular layer corpus cerebelli: 192346, gpia, gpib, ntrk1, ntf3, ntrk3a, ntrk2b
morphogenesis of an epithelial sheet: mtx2, tbx16, tbxta, prickle1a, yap1, wwtr1, eomesa, hnf1ba
motor neuron migration: foxc1a, LOC101883726, vangl2, pard3ab, ca8, dll4, rest
muscle fiber development: nfixa, 192346, prdm1a, ddx39ab, mymk, dyrk2, sox6
muscle organ morphogenesis: tbx5a, isl1a, nkx2.7, nkx2-5, cyp26b1, ddx27, wwtr1
myelin maintenance: olig1, kifbp, mtor, cldnk, adgrg6, fbxw7
myeloblast: cebpa, rag1, tal1, ptenb, rac2
myeloid cell development: foxq1a, spi1b, myd88, sp7, foxq1b, ism1, kdm6bb
myeloid leukocyte: cebpa, gata1a, mpx, il1b, etsrp, prf1.3
myoblast: isl1a, en1a, nkx2.7, nkx2-5, ddx27, ddx39ab, meox1
myoblast fusion: jam2a, jam2b, pax7a, dcaf7, dysf, pax7b, smyd1b, jam3b
myocardium: tbx5a, isl1a, vegfaa, nkx2.7, nkx2-5, zbtb16a, dusp6, wwtr1
negative regulation of hh target transcription factor activity: gli2a, en2a, shha, gli1, dzip1, kif7
negative regulation of transcription by RNA polymerase II: dre-mir-26b, her1, ctdsp2, her7, supt5h
neural arch: ptk2ab, mef2ca, nkx2-5, cyp26b1, dcaf7, shox, 192346
neural retina development: dre-mir-9-1, cct2, rho, vegfaa, fbl, kif3a, zic2a
neural rod: 192346, rho, her4.2, tal1, kif3a, med12
neural spine: twist1a, pax3a, prtga, chd7, prtgb, shox
neuroectoderm: akt1, chrd, dkk1b, pou5f3, hoxb1b, mib1, epb41l5, znfl1
neuroepithelial cell: dre-mir-183, itga8, sox3, pcdh15a, sox2, lrp5
neurogenic placode: neurog1, sox3, fgf3, sox2, hnf1ba
neurohypophysis: sim1a, otpb, fgf3, avp, fgf10a, smtlb, nos2b, cnga2a
neuromast development: dre-mir-183, itga8, kremen1, emx2, cxcl12a, pcdh15a, snai1b
neuromast support cell: kremen1, 192346, emx2, cxcl12a, cdkn1bb, sox2, snai1b, vipr2
neuromuscular junction development: 192346, smn1, snap25a, musk, mecp2
neuromuscular synaptic transmission: 192346, snap25a, rapsn, cacna1aa, cacna1ab
neuron cell-cell adhesion: 192346, si:busm1-180o5.1, pcdh19, crb2b, crb2a, cdh2
neuron fate determination: her4.2, opn1lw1, ascl1b, cbfb, opn1lw2, runx3, zdhhc15b
neuron maturation: neurod1, kidins220b, synj1, gnrh3, hcrt, tpcn2
neuron projection regeneration: ngb, pax6a, cnp, rtn4r, rtn4a, dcc, rtn4b, gdnfa
neutrophil activation: cxcl8a, dre-mir-722, gnb1a, rac2, nr4a2b, lyn, nr4a3
neutrophil chemotaxis: dre-mir-722, gnb1a, rac2, cxcl18b, cxcr2
neutrophil homeostasis: mecp2, tnfa, rac2, nr4a2b, nr4a3
notochord formation: pou5f3, brd2a, cavin1b, yap1, wwtr1
notochord posterior region: lgr6, pou5f3, irx3a, egfl6, lgr4, fgf4
nuclear-transcribed mRNA catabolic process, nonsense-mediated decay: grnb, eftud2, pnrc2, dhx34, nbas
ocular blood vessel: fktn, lmo2, vegfaa, pik3cd, col18a1a, gdf6a, lama1, fkrp
odontogenesis: ctnnb1, shha, cdh2, jupa, bmp4, bmp2b, atp2b1a, sp7
oocyte differentiation: ar, npr2, buc, macf1a, gper1
